# PD138692

Organism: Homo sapiens
Source: Probes & Drugs

Targets (4):
- CTSB (cathepsin B): biochemical pActivity 7.24
- CTSK (cathepsin K): covalent; biochemical pActivity 7.55
- CTSL (cathepsin L): covalent; biochemical pActivity 6.95
- CTSS (cathepsin S): covalent
